# Genomic Instability

Organism: Homo sapiens
Source: Harmonizome dataset CTD Gene-Disease Associations
Set type: disease
Association: gene-disease associations by manual literature curation
Measurement: association by literature curation

abnormalities of DNA metabolism, DNA repair, cell-cycle governance, or control of apoptosis that increase the probability that whole chromosomes or pieces of chromosomes are gained or lost during cell division, resulting in an imbalance in the number of chromosomes per cell (aneuploidy) and an enhanced rate of loss of heterozygosity (Mammalian Phenotype Ontology, MP_0008866)

Genes (145):
- SIRT1 (sirtuin 1)
- SPRTN (SprT-like N-terminal domain)
- MGMT (O-6-methylguanine-DNA methyltransferase)
- EMP1 (epithelial membrane protein 1)
- CDKN1A (cyclin dependent kinase inhibitor 1A)
- AXL (AXL receptor tyrosine kinase)
- KRT80 (keratin 80)
- SFN (stratifin)
- GADD45A (growth arrest and DNA damage inducible alpha)
- NQO1 (NAD(P)H quinone dehydrogenase 1)
- PARP1 (poly(ADP-ribose) polymerase 1)
- EMP3 (epithelial membrane protein 3 (MAM blood group))
- CASP9 (caspase 9)
- IER5 (immediate early response 5)
- TUBA4A (tubulin alpha 4a)
- PROCR (protein C receptor)
- GSTP1 (glutathione S-transferase pi 1)
- CRABP2 (cellular retinoic acid binding protein 2)
- TP53 (tumor protein p53)
- CCNB1 (cyclin B1)
- PCNA (proliferating cell nuclear antigen)
- CASP3 (caspase 3)
- GJA1 (gap junction protein alpha 1)
- HRAS (HRas proto-oncogene, GTPase)
- LGALS7 (galectin 7)
- BID (BH3 interacting domain death agonist)
- DPYSL4 (dihydropyrimidinase like 4)
- EPHX1 (epoxide hydrolase 1)
- MYC (MYC proto-oncogene, bHLH transcription factor)
- ARHGDIB (Rho GDP dissociation inhibitor beta)
- APAF1 (apoptotic peptidase activating factor 1)
- APEX1 (apurinic/apyrimidinic endodeoxyribonuclease 1)
- CCNG1 (cyclin G1)
- RRM2B (ribonucleotide reductase regulatory TP53 inducible subunit M2B)
- SPP1 (secreted phosphoprotein 1)
- BAX (BCL2 associated X, apoptosis regulator)
- BAK1 (BCL2 antagonist/killer 1)
- RIPPLY3 (ripply transcriptional repressor 3)
- TNFSF9 (TNF superfamily member 9)
- FOSL1 (FOS like 1, AP-1 transcription factor subunit)
- PHLDA3 (pleckstrin homology like domain family A member 3)
- BCL2 (BCL2 apoptosis regulator)
- GCLC (glutamate-cysteine ligase catalytic subunit)
- HIF1A (hypoxia inducible factor 1 subunit alpha)
- SOD2 (superoxide dismutase 2)
- GSTA4 (glutathione S-transferase alpha 4)
- TAP1 (transporter 1, ATP binding cassette subfamily B member)
- GDF15 (growth differentiation factor 15)
- MAPK1 (mitogen-activated protein kinase 1)
- IL6 (interleukin 6)
- FOS (Fos proto-oncogene, AP-1 transcription factor subunit)
- VIM (vimentin)
- NETO2 (neuropilin and tolloid like 2)
- MARCKS (myristoylated alanine rich protein kinase C substrate)
- MDM2 (MDM2 proto-oncogene)
- FASN (fatty acid synthase)
- RELA (RELA proto-oncogene, NF-kB subunit)
- GSTA1 (glutathione S-transferase alpha 1)
- MR1 (major histocompatibility complex, class I-related)
- BCL2L1 (BCL2 like 1)
- TNFRSF14 (TNF receptor superfamily member 14)
- CCNA2 (cyclin A2)
- GSS (glutathione synthetase)
- GGT1 (gamma-glutamyltransferase 1)
- HSP90AB1 (heat shock protein 90 alpha family class B member 1)
- ABHD3 (abhydrolase domain containing 3, phospholipase)
- HMOX1 (heme oxygenase 1)
- RTKN (rhotekin)
- BDNF (brain derived neurotrophic factor)
- PARD3 (par-3 family cell polarity regulator)
- LGALS3 (galectin 3)
- KIF1A (kinesin family member 1A)
- RAD51 (RAD51 recombinase)
- BSCL2 (BSCL2 lipid droplet biogenesis associated, seipin)
- CDC20 (cell division cycle 20)
- NFKBIA (NFKB inhibitor alpha)
- FLNC (filamin C)
- ID3 (inhibitor of DNA binding 3)
- ACSL1 (acyl-CoA synthetase long chain family member 1)
- IER3 (immediate early response 3)
- DNMT1 (DNA methyltransferase 1)
- CDKN1B (cyclin dependent kinase inhibitor 1B)
- RDX (radixin)
- ERBB4 (erb-b2 receptor tyrosine kinase 4)
- HSPA5 (heat shock protein family A (Hsp70) member 5)
- JUN (Jun proto-oncogene, AP-1 transcription factor subunit)
- STOM (stomatin)
- CCND1 (cyclin D1)
- RETSAT (retinol saturase)
- CEL (carboxyl ester lipase)
- GSTM1 (glutathione S-transferase mu 1)
- TRIB3 (tribbles pseudokinase 3)
- LY6E (lymphocyte antigen 6 family member E)
- BTG2 (BTG anti-proliferation factor 2)
- TMSB4X (thymosin beta 4 X-linked)
- SERPINE1 (serpin family E member 1)
- EGR1 (early growth response 1)
- FAS (Fas cell surface death receptor)
- CD59 (CD59 molecule (CD59 blood group))
- BTG3 (BTG anti-proliferation factor 3)
- PLAU (plasminogen activator, urokinase)
- CYP1A2 (cytochrome P450 family 1 subfamily A member 2)
- TYMS (thymidylate synthetase)
- KRT17 (keratin 17)
- HSPD1 (heat shock protein family D (Hsp60) member 1)
- BIRC3 (baculoviral IAP repeat containing 3)
- EGFR (epidermal growth factor receptor)
- GSTM2 (glutathione S-transferase mu 2)
- MKI67 (marker of proliferation Ki-67)
- LAMC2 (laminin subunit gamma 2)
- RASSF1 (Ras association domain family member 1)
- H2AX (H2A.X variant histone)
- TOP2A (DNA topoisomerase II alpha)
- PTEN (phosphatase and tensin homolog)
- SULT1A1 (sulfotransferase family 1A member 1)
- ATP13A4 (ATPase 13A4)
- GLS (glutaminase)
- ISG15 (ISG15 ubiquitin like modifier)
- SESN1 (sestrin 1)
- EDA2R (ectodysplasin A2 receptor)
- ALDH1A1 (aldehyde dehydrogenase 1 family member A1)
- ODC1 (ornithine decarboxylase 1)
- FYN (FYN proto-oncogene, Src family tyrosine kinase)
- GJB2 (gap junction protein beta 2)
- IL10 (interleukin 10)
- HSPA2 (heat shock protein family A (Hsp70) member 2)
- BCL2A1 (BCL2 related protein A1)
- GSTT2 (glutathione S-transferase theta 2 (gene/pseudogene))
- SESN2 (sestrin 2)
- KLF10 (KLF transcription factor 10)
- PTP4A1 (protein tyrosine phosphatase 4A1)
- ALDH3A1 (aldehyde dehydrogenase 3 family member A1)
- DCN (decorin)
- STMN3 (stathmin 3)
- SPATA18 (spermatogenesis associated 18)
- GSTA2 (glutathione S-transferase alpha 2)
- NFE2L2 (NFE2 like bZIP transcription factor 2)
- GCLM (glutamate-cysteine ligase modifier subunit)
- TXNRD1 (thioredoxin reductase 1)
- PHB1 (prohibitin 1)
- CYP1A1 (cytochrome P450 family 1 subfamily A member 1)
- GHR (growth hormone receptor)
- PLK2 (polo like kinase 2)
- FN1 (fibronectin 1)
- SMAD2 (SMAD family member 2)

Link: http://ctdbase.org/detail.go?type=disease&acc=MESH:D042822
